# abolished protein localization to kinetochore during mitotic spindle assembly checkpoint signaling

Organism: Schizosaccharomyces pombe
Source: PomBase single-locus phenotype annotations

A cell phenotype observed in the vegetative growth phase of the life cycle in which the localization of a protein to the kinetochore of a chromosome does not occur during mitotic spindle assembly checkpoint signaling.

Genes whose perturbation gives this phenotype (5):
- ark1 (aurora kinase): ark1-as3 (amino_acid_mutation, Not assayed or wild type, microscopy) PMID:22825872
- bub1 (protein kinase Bub1): bub1-deltaGLEBS (partial_amino_acid_deletion, Not assayed or wild type, microscopy) PMID:19680287; bub1delta (deletion, microscopy) PMID:22825872; bub1delta (deletion, microscopy) PMID:19680287
- bub3 (mitotic spindle checkpoint WD repeat protein Bub3): bub3delta (deletion, microscopy) PMID:19680287
- mad1 (mitotic spindle checkpoint protein Mad1): mad1delta (deletion, microscopy) PMID:22825872; mad1-RLK/AAA (amino_acid_mutation, Not assayed or wild type, microscopy) PMID:24477934
- mph1 (dual-specificity protein kinase Mph1): mph1delta (deletion, microscopy) PMID:22825872; mph1-delta(1-302) (partial_amino_acid_deletion, Not assayed or wild type, microscopy) PMID:22825872

Identifier: FYPO:0007383
Synonyms: abolished protein localisation to kinetochore during mitotic spindle assembly checkpoint signalling; abolished protein localization to kinetochore during mitotic cell cycle spindle assembly checkpoint signaling; abolished protein localization to kinetochore during signal transduction involved in mitotic spindle assembly checkpoint; abolished protein localization to kinetochore during spindle assembly checkpoint signaling during mitotic cell cycle; abolished protein recruitment to unattached kinetochores; protein localization to kinetochore during mitotic spindle assembly checkpoint signaling abolished
Parent terms: is a abolished protein localization to kinetochore during vegetative growth; is a abnormal protein localization to kinetochore during mitotic M phase
